# RASL12

Organism: Homo sapiens
Source: Harmonizome dataset Pathway Commons Protein-Protein Interactions
Set type: interacting protein
Association: protein-protein associations from low-throughput or high-throughput protein-protein interaction data
Measurement: association by data aggregation

RAS-like, family 12.  (NCBI Entrez Gene Database, 51285)

Genes (10):
- SMAD1 (SMAD family member 1)
- SMURF2 (SMAD specific E3 ubiquitin protein ligase 2)
- APP (amyloid beta precursor protein)
- HNF4A (hepatocyte nuclear factor 4 alpha)
- ACVR1 (activin A receptor type 1)
- BMPR1B (bone morphogenetic protein receptor type 1B)
- TGFBR1 (transforming growth factor beta receptor 1)
- SMAD2 (SMAD family member 2)
- SMAD3 (SMAD family member 3)
- SMAD4 (SMAD family member 4)

Link: http://www.ncbi.nlm.nih.gov/gene/51285
